microRNA set: regulation of skeletal muscle tissue development
Species: Mus musculus
Database: miEAA, miRPathDB GO Biological process mature

microRNAs (1):
- mmu-miR-2861
